SMARCA1 (SNF2 related chromatin remodeling ATPase 1)
Homo sapiens, TFLink, small- and large-scale evidence

Targets (116):
ACADVL, ACSF3, ADAP1, ADAT2, ALG10B, ARID4A, ARMH4, ARPC1B, ARRDC4, BMPR1A, BOLA1, BSX, CAPNS1, CASQ2, CD276, CD44, CDKN2A, CHTF18, CITED2, CNPPD1, COG1, COL3A1, CUX1, CYP4F11, DDB1,
DEPDC1B, DIPK2A, DNAJB11, DNM2, DOP1B, DUSP14, EHMT1, EN1, EN2, EPHB4, ERICH6, FEM1B, FGD6, FOXD3, FOXN3, H2AC11, H2AC21, H2BC15, H4C1, HERC5, HSPD1, HSPE1, HSPE1-MOB4, HSPH1, IDH3A,
IQGAP2, KANSL1, KLC2, KLF11, KLHL12, KLK2, LRGUK, MAF1, MAFB, MAP3K6, MAP4K2, MAP7, MT-ND4, MT-ND4L, MT-ND5, N4BP3, NAALADL2, NGDN, NUDT9, ORC5, P4HB, PAX6, PCDHB15, PEX3, PHPT1,
PLGRKT, POU1F1, PPARD, PRKAA1, RAD9B, RETREG2, RFX1, RHPN1, RNF121, RNF43, RPUSD1, SHARPIN, SLC25A23, SLC41A2, SLC43A2, SMAD2, SMARCC1, SNX14, SNX29, SOCS2, SSX2IP, STAT6, STIP1, STX16, STX16-NPEPL1,
TACC1, TACO1, TBX3, TIMP2, TMEM121, TOB2, TRIM21, TTC39A, TUBB4B, TXNIP, UIMC1, VEZT, VGLL4, VPS29, YWHAZ, ZNF664
